AAK1
Homo sapiens, miEAA, NPInter mature

microRNAs (40):
hsa-miR-302d-3p, hsa-miR-106a-3p, hsa-miR-582-3p, hsa-miR-520c-3p, hsa-miR-520d-3p, hsa-miR-106b-3p, hsa-miR-155-3p, hsa-miR-520a-3p, hsa-miR-520e-3p, hsa-miR-378h, hsa-miR-181d-5p, hsa-miR-181b-5p, hsa-miR-4262, hsa-miR-302c-3p, hsa-miR-4770, hsa-miR-302e, hsa-miR-378e, hsa-miR-526b-3p, hsa-miR-519d-3p, hsa-miR-93-3p, hsa-miR-139-3p, hsa-miR-372-3p, hsa-miR-520b-3p, hsa-miR-17-3p, hsa-miR-20a-3p,
hsa-miR-373-3p, hsa-miR-422a, hsa-miR-378c, hsa-miR-378a-3p, hsa-miR-378i, hsa-miR-181a-3p, hsa-miR-378d, hsa-miR-302b-3p, hsa-miR-378b, hsa-miR-181c-3p, hsa-miR-302a-3p, hsa-miR-20b-3p, hsa-miR-378f, hsa-miR-143-3p, hsa-miR-6088
